Relations of Homo sapiens PPM1L in curated interaction databases, through Pathway Commons

PPM1L interacts with B4GAT1 (IntAct/BioGRID) [PMID 28514442]; EPHA2 (IntAct/BioGRID) [PMID 28065597]; ITPA (BioGRID) [PMID 33961781]; KCNA2 (BioGRID) [PMID 33961781]; MAP3K7 (BioGRID/HPRD) [PMID 12556533]; NIPAL1 (BioGRID) [PMID 33961781]; PDE2A (BioGRID) [PMID 33087821]; PDGFRB (IntAct/BioGRID) [PMID 28065597]; RXFP1 (BioGRID) [PMID 33961781]; SCN4A (BioGRID) [PMID 33961781]; TDRD10 (BioGRID) [PMID 33961781]; TELO2 (IntAct) [PMID 27880917]; TGOLN2 (BioGRID) [PMID 35696571]; TTC27 (IntAct) [PMID 27880917]; TTYH1 (BioGRID) [PMID 33961781].